Gene list: abnormal skeletal muscle regeneration
Species: Mus musculus (genes given as human orthologs)
Database: Harmonizome dataset MPO Gene-Phenotype Associations
Description: anomaly in the ability to repair skeletal muscle after injury or disease (Mammalian Phenotype Ontology, MP_0013237)
Link: http://www.informatics.jax.org/searches/Phat.cgi?id=MP:0013237
Set type: phenotype
Association: gene-phenotype associations from phenotyping studies of knockout mice
Measurement: association by various assays depending on phenotype

Genes (17):
TRIM32 BEX1 CEBPB IFNG CCL13 PLAU COL6A3 POPDC1 CAPN6 PTGS2 NACA FOXJ3 LAMA2 MAMSTR WFIKKN1 WFIKKN2 MYOD1
